Organism: Homo sapiens
Source: Enrichr library Rare Diseases AutoRIF Gene Lists
Set type: genes associated with a disease
Resource: https://amp.pharm.mssm.edu/geneshot/

Genes (97):
- MUC6 (mucin 6, oligomeric mucus/gel-forming (gene/pseudogene))
- TPM2 (tropomyosin 2)
- HIF1A (hypoxia inducible factor 1 subunit alpha)
- COIL (coilin)
- SULF1 (sulfatase 1)
- C2 (complement C2)
- MYBPC1 (myosin binding protein C1)
- WNK4 (WNK lysine deficient protein kinase 4)
- SALL4 (spalt like transcription factor 4)
- POLE (DNA polymerase epsilon, catalytic subunit)
- MUC2 (mucin 2, oligomeric mucus/gel-forming)
- SLC35A3 (solute carrier family 35 member A3)
- CHN1 (chimerin 1)
- WNK3 (WNK lysine deficient protein kinase 3)
- CFL2 (cofilin 2)
- PMP22 (peripheral myelin protein 22)
- ECEL1 (endothelin converting enzyme like 1)
- FABP5 (fatty acid binding protein 5)
- STK39 (serine/threonine kinase 39)
- MYH2 (myosin heavy chain 2)
- SOX10 (SRY-box transcription factor 10)
- MAGEL2 (MAGE family member L2)
- CAST (calpastatin)
- ROBO3 (roundabout guidance receptor 3)
- HEY1 (hes related family bHLH transcription factor with YRPW motif 1)
- KY (kyphoscoliosis peptidase)
- NDRG1 (N-myc downstream regulated 1)
- NEB (nebulin)
- EIF4E3 (eukaryotic translation initiation factor 4E family member 3)
- NALCN (sodium leak channel, non-selective)
- EYA1 (EYA transcriptional coactivator and phosphatase 1)
- EFS (embryonal Fyn-associated substrate)
- NF1 (neurofibromin 1)
- MYH8 (myosin heavy chain 8)
- CSAD (cysteine sulfinic acid decarboxylase)
- TNNI2 (troponin I2, fast skeletal type)
- ARC (activity regulated cytoskeleton associated protein)
- RARG (retinoic acid receptor gamma)
- CIC (capicua transcriptional repressor)
- REEP1 (receptor accessory protein 1)
- CIMAP3 (ciliary microtubule associated protein 3)
- MYC (MYC proto-oncogene, bHLH transcription factor)
- TRIO (trio Rho guanine nucleotide exchange factor)
- PHOX2A (paired like homeobox 2A)
- TNNC2 (troponin C2, fast skeletal type)
- CAPS (calcyphosine)
- FBN1 (fibrillin 1)
- BICD2 (BICD cargo adaptor 2)
- HIF3A (hypoxia inducible factor 3 subunit alpha)
- EDNRB (endothelin receptor type B)
- SLC35A4 (solute carrier family 35 member A4)
- HINT1 (histidine triad nucleotide binding protein 1)
- SMN1 (survival of motor neuron 1, telomeric)
- SLC5A7 (solute carrier family 5 member 7)
- TRIM63 (tripartite motif containing 63)
- DYNC1H1 (dynein cytoplasmic 1 heavy chain 1)
- TPM3 (tropomyosin 3)
- HOXA1 (homeobox A1)
- MYL4 (myosin light chain 4)
- PALM (paralemmin)
- PIEZO2 (piezo type mechanosensitive ion channel component 2)
- EIF4EBP3 (eukaryotic translation initiation factor 4E binding protein 3)
- AAAS (aladin WD repeat nucleoporin)
- UBA1 (ubiquitin like modifier activating enzyme 1)
- MTM1 (myotubularin 1)
- NCOA2 (nuclear receptor coactivator 2)
- CA2 (carbonic anhydrase 2)
- FABP4 (fatty acid binding protein 4)
- PTER (phosphotriesterase related)
- GJB1 (gap junction protein beta 1)
- TNNT3 (troponin T3, fast skeletal type)
- SYNE1 (spectrin repeat containing nuclear envelope protein 1)
- PIEZO1 (piezo type mechanosensitive ion channel component 1 (Er blood group))
- MYH3 (myosin heavy chain 3)
- MYH9 (myosin heavy chain 9)
- MYH7 (myosin heavy chain 7)
- IGHMBP2 (immunoglobulin mu DNA binding protein 2)
- KIF21A (kinesin family member 21A)
- TNNT1 (troponin T1, slow skeletal type)
- PRKAR1A (protein kinase cAMP-dependent type I regulatory subunit alpha)
- TTN (titin)
- NUCLEOLIN (nucleolin multifunctional protein)
- FBN2 (fibrillin 2)
- TRPV4 (transient receptor potential cation channel subfamily V member 4)
- HRAS (HRas proto-oncogene, GTPase)
- MFN2 (mitofusin 2)
- MUSK (muscle associated receptor tyrosine kinase)
- FLNB (filamin B)
- ACTA1 (actin alpha 1, skeletal muscle)
- OSR1 (odd-skipped related transcription factor 1)
- TGFB3 (transforming growth factor beta 3)
- TUBB3 (tubulin beta 3 class III)
- HP (haptoglobin)
- MYBPC3 (myosin binding protein C3)
- FOXP1 (forkhead box P1)
- SCT (secretin)
- TPM1 (tropomyosin 1)

Set: Arthrogryposis multiplex congenita distal
